Gene set: PMC10341567__F1
Species: Homo sapiens
Database: Harmonizome dataset PFOCR Pathway Figure Associations 2024
Description: Main pathways involved in cholesterol transport involved in Alzheimer’s Disease (Pathway Figure Optical Character Recognition, )
Study: PMC10341567
Link: https://pfocr.wikipathways.org/figures/PMC10341567__F1.html
Set type: pathway
Association: protein-pathway associations extracted from figures in published literature
Measurement: association by literature curation

Genes (9):
TREM2, APOE, CYP46A1, APP, GSK3B, LRP1, SCAP, BACE1, ABCA1
